Organism: Homo sapiens
Source: miEAA, NPInter mature

microRNAs (13):
- hsa-miR-193b-3p
- hsa-miR-1276
- hsa-miR-181c-3p
- hsa-miR-4262
- hsa-miR-29c-3p
- hsa-miR-181d-5p
- hsa-miR-221-3p
- hsa-miR-181a-3p
- hsa-miR-146a-3p
- hsa-miR-181b-5p
- hsa-miR-760
- hsa-miR-29b-2-5p
- hsa-miR-513b-5p

microRNA set: HIST1H3D
